Pathway: PID_P53_REGULATION_PATHWAY
Species: Rattus norvegicus
Database: MSigDB C2, Enrichment Map gene sets
Note: members projected from human orthologs

Genes (52):
Csnk1g1, Prkcd, Kmt5a, Atm, Rchy1, Mapk14, Ccng1, Akt1, Ppp2ca, Daxx, Fbxo11, Chek2, Kat5, Cse1l, Nedd8, Csnk1e, Csnk1a1, Smyd2, Csnk1g3, Kat8, Ube2d1, Mdm4, Rpl23, Tp53, Cdk2,
Ttc5, Crebbp, Yy1, Dyrk2, Chek1, Usp7, Ptpa, Atr, Mapk8, Mapk9, Mdm2, Hipk2, Csnk1d, Prmt5, Skp2, Abl1, Csnk1g2, Rassf1, Ppm1d, Ccna2, Trim28, E4f1, Pin1, Rpl11, Setd7,
Cdkn2a, Gsk3b
